Organism: Homo sapiens
Source: Harmonizome dataset HMDB Metabolites of Enzymes
Set type: metabolite
Association: protein-metabolite associations by manual literature curation
Measurement: association by literature curation

Genes (34):
APOA1 APOA4 APOA5 APOB APOC3 APOE CD36 CEL CES1 CETP CPT1A CPT1B CPT2 DGAT1 DGAT2 LIPA LIPC LIPE LIPF LIPG LPL MGLL MOGAT1 MOGAT2 MOGAT3
MTTP P4HB PLB1 PNLIP PNLIPRP1 PNLIPRP2 PNPLA3 PNPLA4 SLC27A1

Gene set: TG(22:2(13Z,16Z)/18:3(6Z,9Z,12Z)/20:5(5Z,8Z,11Z,14Z,17Z))
Link: http://www.hmdb.ca/metabolites/HMDB54507
